# resistance to chemicals: increased (4-methylcyclohexanemethanol)

Organism: Saccharomyces cerevisiae S288C
Source: Saccharomyces Genome Database phenotype annotations

Genes whose perturbation gives this phenotype (2):
- PDR3 (drug-responsive transcription factor PDR3): null, classical genetics, increased resistance to MCHM in the YJM789 null mutant, dependent on the status of LYS2, but not in  PMID:41258520
- PDR1 (drug-responsive transcription factor PDR1): null, classical genetics, increased resistance to MCHM in the YJM789 null mutant PMID:41258520

Parent terms: is a resistance to chemicals: increased
